GO term: negative regulation of gene expression
Species: Drosophila melanogaster
Database: Gene Ontology annotations
Description: Any process that decreases the frequency, rate or extent of gene expression. Gene expression is the process in which a gene's coding sequence is converted into a mature gene product (protein or RNA).
Identifier: GO:0010629
Parent terms: is a regulation of gene expression; is a negative regulation of macromolecule biosynthetic process
Regulates: negatively regulates gene expression
Child terms with annotated genes: negative regulation of cytokine production (4); negative regulation of production of molecular mediator of immune response (20); mRNA catabolic process (100); transposable element silencing (50); post-transcriptional gene silencing (192); negative regulation of translation (88); regulatory ncRNA-mediated gene silencing (250); negative regulation of RNA splicing (7); negative regulation of gene expression, epigenetic (168); mRNA destabilization (82); negative regulation of protein maturation (5); negative regulation of miRNA processing (3)
Aspect: biological process
Further genes annotated only to more specific terms: 531
Evidence codes: IBA biological aspect of ancestor; IDA direct assay; IEA electronic annotation; IEP expression pattern; IGI genetic interaction; IMP mutant phenotype; ISS sequence or structural similarity

Genes annotated directly (72):
- Achl (Achilles): involved in, IMP PMID:27856350
- aop (anterior open): involved in, IGI with pnt PMID:30412049
- ash2 (absent, small, or homeotic discs 2): involved in, IMP (has input Pu; has input CycA; occurs in larva) PMID:12626737
- bel (belle): involved in, IBA
- br (broad): involved in, IMP PMID:16828735
- brat (brain tumor): involved in, IMP PMID:29191977; IMP PMID:29580384
- Brd8 (Bromodomain containing 8): involved in, IMP PMID:17517653
- dac (dachshund): involved in, IMP PMID:9729490
- Dll (Distal-less): involved in, IEP PMID:9729490
- dom (domino): involved in, IMP PMID:17517653
- dpn (deadpan): involved in, IMP (has input erm; occurs in neural stem cell) PMID:28899667
- dpp (decapentaplegic): involved in, IEP PMID:16968133
- Dr (Drop): involved in, IMP PMID:20673828
- E(spl)m8-HLH (Enhancer of split m8, helix-loop-helix): involved in, IMP PMID:12466194
- east (enhanced adult sensory threshold): involved in, IEP PMID:17476334; IGI with w PMID:17476334
- EcR (Ecdysone receptor): involved in, IMP (has input mir-965) PMID:26226636
- Egfr (Epidermal growth factor receptor): involved in, IMP (has input scaf; occurs in ectoderm; happens during embryo development) PMID:28628612
- egg (eggless): involved in, IBA
- elB (elbow B): involved in, IMP PMID:12117809
- en (engrailed): involved in, IMP PMID:20673828
- erm (earmuff): involved in, IMP (has input pnt) PMID:27151950; IDA (has input pnt; has input grh) PMID:28245922
- Fmr1 (Fragile X messenger ribonucleoprotein 1): involved in, IMP PMID:18321984
- Fsn (F-box synaptic protein): involved in, IMP (has input vas) PMID:20123973
- ft (fat): involved in, IMP (has input Diap1; occurs in imaginal disc) PMID:23667559
- GATAe (GATAe): involved in, IMP PMID:15680371
- gw (gawky): involved in, IDA PMID:26494711
- HDAC1 (Histone deacetylase 1): involved in, IMP PMID:28245922
- HGTX (HGTX): involved in, IGI with mid PMID:19013145; IMP PMID:20673828
- hiw (highwire): involved in, IMP PMID:21874015
- ind (intermediate neuroblasts defective): involved in, IMP PMID:20673828; IMP PMID:9832510
- l(3)mbt (lethal (3) malignant brain tumor): involved in, IMP PMID:17517653
- lncRNA:let7C (let-7 Complex): involved in, IMP PMID:22814608
- mid (midline): involved in, IGI with HGTX PMID:19013145; IMP PMID:19013145
- mir-7 (mir-7 stem loop): involved in, IMP (has input aop) PMID:21813570
- mir-8 (mir-8 stem loop): involved in, IMP (has input Idgf1; has input Idgf2; has input Idgf3; has input Idgf6; has input Adgf-A) PMID:25492518
- mir-bft (bereft): involved in, IMP (has input upd1; has input upd2; has input upd3; has input vn; has input Krn) PMID:28017617
- mir-let7 (let-7): involved in, IMP (has input ab; part of mushroom body development) PMID:23160410
- msi (musashi): involved in, IMP (has input ttk) PMID:10495274
- mute (muscle wasted): involved in, IMP (has input FB:FBgn0001199; has input FB:FBgn0001200) PMID:20647374
- N (Notch): involved in, IMP PMID:16828735; IMP (has input erm) PMID:27151950
- noc (no ocelli): involved in, IMP PMID:12117809
- numb (numb): involved in, IMP (has input N) PMID:27151950
- Pc (Polycomb): involved in, IMP PMID:28698559; IMP PMID:29523653
- pcm (pacman): involved in, IGI with Psc PMID:29523653
- pgc (polar granule component): involved in, IMP (has input mir-10404-1; has input mir-10404-2; has input mir-10404-3; has input mir-10404-4; has input mir-10404-5) PMID:32179474
- pho (pleiohomeotic): involved in, IMP PMID:17921257; IMP PMID:9651589
- pros (prospero): involved in, IMP PMID:17141154
- Psc (Posterior sex combs): involved in, IMP PMID:29523653
- Ras85D (Ras oncogene at 85D): involved in, IMP (has input scaf; occurs in ectoderm; happens during embryo development) PMID:28628612
- Rbf (Retinoblastoma-family protein): involved in, IMP PMID:17517653
- rept (reptin): involved in, IMP PMID:18259215
- rho (rhomboid): involved in, IMP PMID:11023875; IMP (has input scaf; occurs in ectoderm; happens during embryo development) PMID:28628612
- Sfmbt (Scm-related gene containing four mbt domains): involved in, IMP PMID:17517653
- sisRNA:1 (stable intronic sequence RNA 1): involved in, IMP (has input asRNA:ASTR) PMID:26504165
- SMC1 (Structural maintenance of chromosomes 1): involved in, IGI with ct PMID:16207752
- Smyd4-1 (SET and MYND domain containing, class 4, member 1): involved in, ISS PMID:18714374
- Smyd4-2 (SET and MYND domain containing, class 4, member 2): involved in, IDA PMID:18714374
- Smyd4-3 (SET and MYND domain containing, class 4, member 3): involved in, ISS PMID:18714374
- Smyd4-4 (SET and MYND domain containing, class 4, member 4): involved in, ISS PMID:18714374
- SmydA-1 (SET and MYND domain containing, arthropod-specific, member 1): involved in, ISS PMID:18714374
- SmydA-2 (SET and MYND domain containing, arthropod-specific, member 2): involved in, ISS PMID:18714374
- SmydA-4 (SET and MYND domain containing, arthropod-specific, member 4): involved in, ISS PMID:18714374
- SmydA-5 (SET and MYND domain containing, arthropod-specific, member 5): involved in, ISS PMID:18714374
- SmydA-6 (SET and MYND domain containing, arthropod-specific, member 6): involved in, ISS PMID:18714374
- SmydA-8 (SET and MYND domain containing, arthropod-specific, member 8): involved in, ISS PMID:18714374
- SmydA-9 (SET and MYND domain containing, arthropod-specific, member 9): involved in, ISS PMID:18714374
- Son (Son RNA binding protein): involved in, IMP (has input Son) PMID:29887366
- spi (spitz): involved in, IMP (has input scaf; occurs in ectoderm; happens during embryo development) PMID:28628612
- Tis11 (Tis11 zinc finger protein): involved in, IDA PMID:22553461
- vnd (ventral nervous system defective): involved in, IMP PMID:20673828
- wfs1 (wolfram syndrome 1): involved in, IMP (has input Eaat1; occurs in brain) PMID:29357349
- YL-1 (YL-1): involved in, IMP PMID:17517653

Genes annotated directly: involved in, IEA (5):
HBS1, su(Hw), prage, lin-28, lncRNA:sphinx
